EIPA CTD 00001833
Homo sapiens, Enrichr library DSigDB

Set type: genes related to a drug: targets, kinase assay hits, perturbation signatures and literature links
Resource: http://tanlab.ucdenver.edu/DSigDB/DSigDBv1.0/

Genes (19):
- CCL2 (C-C motif chemokine ligand 2)
- PAX8 (paired box 8)
- CYP1A1 (cytochrome P450 family 1 subfamily A member 1)
- NFKB1 (nuclear factor kappa B subunit 1)
- SRSF3 (serine and arginine rich splicing factor 3)
- ALB (albumin)
- OPRM1 (opioid receptor mu 1)
- SMN2 (survival of motor neuron 2, centromeric)
- AOC1 (amine oxidase copper containing 1)
- CYP1A2 (cytochrome P450 family 1 subfamily A member 2)
- OPRD1 (opioid receptor delta 1)
- CYP1B1 (cytochrome P450 family 1 subfamily B member 1)
- TDP1 (tyrosyl-DNA phosphodiesterase 1)
- IL1B (interleukin 1 beta)
- RELA (RELA proto-oncogene, NF-kB subunit)
- CXCL8 (C-X-C motif chemokine ligand 8)
- VEGFA (vascular endothelial growth factor A)
- SLC9A1 (solute carrier family 9 member A1)
- MRGPRX1 (MAS related GPR family member X1)
